Organism: Homo sapiens
Source: miEAA, NPInter mature

microRNAs (1):
- hsa-miR-106a-3p

microRNA set: AC012368.1
